Phenotype: decreased circulating adrenaline level
Species: Mus musculus
Database: Mouse Genome Informatics, Mammalian Phenotype annotations of single-gene genotypes
Description: less than the normal concentration in the blood of a catecholamine hormone that stimulates the adrenergic receptors and that causes systemic vasoconstriction and gastrointestinal relaxation, stimulates the heart, and dilates bronchi and cerebral vessels
Identifier: MP:0005661
Synonyms: decreased circulating epinephrine level; reduced circulating adrenaline level
Parent terms: is a abnormal circulating adrenaline level; is a decreased circulating hormone level; is a decreased adrenaline level

Genes whose perturbation gives this phenotype (10):
- Adcyap1 (adenylate cyclase activating polypeptide 1): Adcyap1<tm1Eid>/Adcyap1<tm1Eid> PMID:11756684
- Arrdc3 (arrestin domain containing 3): Arrdc3<Gt(CSE151)Byg>/Arrdc3<+> PMID:21982743
- Bmal1 (basic helix-loop-helix ARNT like 1): Bmal1<tm1Bra>/Bmal1<tm1Bra> PMID:17360665
- C2cd5 (C2 calcium-dependent domain containing 5): C2cd5<Gt(IST12020E4)Tigm>/C2cd5<Gt(IST12020E4)Tigm> PMID:29378832
- Crh (corticotropin releasing hormone): Crh<tm1Maj>/Crh<tm1Maj> PMID:10686522
- Egln3 (egl-9 family hypoxia-inducible factor 3): Egln3<tm1Pjr>/Egln3<tm1Pjr> PMID:18332118
- Mc2r (melanocortin 2 receptor): Mc2r<tm1Dchi>/Mc2r<tm1Dchi> PMID:17989225
- Npas2 (neuronal PAS domain protein 2): Npas2<tm1Slm>/Npas2<tm1Slm> PMID:17360665
- Pomc (pro-opiomelanocortin-alpha): Pomc<tm2Ute>/Pomc<tm2Ute> PMID:10470087
- Rims2 (regulating synaptic membrane exocytosis 2): Rims2<tm1Sse>/Rims2<tm1Sse> PMID:20674857
